microRNA set: cellular response to magnesium ion (GO:0071286)
Species: Mus musculus
Database: miEAA, GO Annotations indirect mature

microRNAs (23):
- mmu-let-7b-5p
- mmu-miR-15a-5p
- mmu-miR-181a-5p
- mmu-miR-1983
- mmu-miR-223-3p
- mmu-miR-24-3p
- mmu-miR-297a-5p
- mmu-miR-301b-3p
- mmu-miR-335-3p
- mmu-miR-340-5p
- mmu-miR-34b-5p
- mmu-miR-362-5p
- mmu-miR-383-5p
- mmu-miR-412-3p
- mmu-miR-425-5p
- mmu-miR-466d-5p
- mmu-miR-466i-5p
- mmu-miR-466k
- mmu-miR-466l-5p
- mmu-miR-5123
- mmu-miR-758-3p
- mmu-miR-7b-5p
- mmu-miR-9-5p
